Therapeutic Target Database, literature-reported target

Drugs by highest clinical status
Investigative: Ro-0505124 (inhibitor)

Function: Controls the activity of the transcriptional regulators GLI1, GLI2 and GLI3 by opposing the effect of SUFU and promoting their nuclear localization. GLI2 requires an additional function of STK36 to become transcriptionally active, but the enzyme does not need to possess an active kinase catalytic site for this to occur. Required for postnatal development, possibly by regulating the homeostasis of cerebral spinal fluid or ciliary function. Essential for construction of the central pair apparatus of motile cilia. Serine/threonine protein kinase which plays an important role in the sonic hedgehog (Shh) pathway by regulating the activity of GLI transcription factors.
EC number: EC 2.7.11.1
Class: Kinase
Synonyms: Serine/threonine-protein kinase 36; KIAA1278
Gene: STK36
Target: Fused homolog (STK36)
